# PRKG2 (protein kinase cGMP-dependent 2)

Organism: Homo sapiens
Source: KEA3, STRING.bind library
Content: physical partners from STRING

Interacting proteins (15):
A1BG-AS1, CDKL5, GRIA1, GUCY1A1, GUCY1A2, GUCY1B1, LRRK2, NEK2, NF1, NHERF1, NPHP3, PCM1, PDE9A, PHLPP2, PRKG1
